Relations of Homo sapiens IDI2 in curated interaction databases, through Pathway Commons

IDI2 interacts with BCL6 (IntAct/BioGRID) [PMID 16147992]; DNAJB8 (BioGRID) [PMID 33961781]; FAM76B (IntAct/BioGRID) [PMID 26186194, 28514442, 33961781]; ISL2 (IntAct/BioGRID) [PMID 26186194, 28514442]; LDB1 (IntAct/BioGRID) [PMID 26186194, 28514442, 32296183, 33961781]; LMO4 (IntAct/BioGRID) [PMID 26186194, 28514442, 33961781]; LMX1B (IntAct/BioGRID) [PMID 26186194, 28514442, 33961781]; RABL2B (IntAct/BioGRID) [PMID 26186194, 28514442, 33961781]; RNF114 (IntAct/BioGRID) [PMID 26186194, 28514442, 33961781]; SSBP2 (IntAct/BioGRID) [PMID 26186194, 28514442, 33961781]; SSBP3 (IntAct/BioGRID) [PMID 26186194, 28514442, 33961781]; SSBP4 (IntAct/BioGRID) [PMID 26186194, 28514442, 33961781]; TRIM27 (BioGRID) [PMID 26186194].